# NCIH3255 LUNG TenPx13

Organism: Homo sapiens
Source: Enrichr library CCLE Proteomics 2020
Set type: proteins with high abundance in a cell line or tissue by mass spectrometry
Resource: https://portals.broadinstitute.org/ccle

Genes (679):
RAB19, APC2, ENPP3, BRD1, BRSK1, PIGA, LSS, ASRGL1, SDF2L1, SIPA1L2, PLEKHS1, MTERF4, TRMT2A, UNC13B, SMIM1, MORC4, RUNDC1, CRELD2, MAB21L4, CYTIP, AQP5, PAG1, TAOK1, GNS, MFSD8,
GORAB, ICAM1, PIGH, TRPC6, AMACR, TRAPPC14, DNAJB9, PLEKHA8, LRR1, TMED10, TACC1, IMMP2L, CACFD1, OTOA, PIGS, KALRN, GPS2, CGRRF1, MNAT1, THSD1, TDRP, SNX25, TOMM7, IGKC, FUT1,
NR1H2, TNRC18, FOXK1, TMEM184A, IL1R1, SGPP1, SLC46A1, PUS10, RBM23, ARRDC3, GCC1, DDA1, MRPL11, ADAM8, DEMA1, MIDN, ABCA12, SLC22A23, CDKN1C, UPK3BL1, CD36, PPIL2, ATP2C2, NCAPH2, SPG11,
SFI1, OS9, DAGLA, ITIH4, CACTIN, RABL3, OXCT1, ZNF273, DMTF1, PPP4R3A, MESD, MGRN1, CCDC71L, ZMIZ2, CRYM, TECPR1, STEAP4, SLC25A29, ZNF76, SDHAF2, FUT8, NSF, TRMT11, ETV5, TMPRSS2,
TRIM39, RRAD, PDIA4, SGSH, TRIM38, ATP8A1, TMEM164, C6orf47, ZNF467, TRAPPC9, FOXP4, GOLGA7B, CYB5R1, TC2N, CGNL1, TTC39B, PICK1, KLHL12, RTRAF, NUCB1, GTF2IRD2B, MAP3K9, FCGRT, TXNDC17, KLHL15,
GLB1L3, GALNT8, PENK, CLDN3, MOSPD3, C19orf25, FABP2, PXK, KLHDC7A, ADCY10, TYW1, METTL25, GSTA5, VAPB, VSTM2L, TBC1D30, NEURL4, CEACAM6, DCAF12, ENC1, ERCC8, PTP4A3, KCTD16, BCLAF3, CC2D2A,
BSN, PPP1R13B, SUPT16H, CCDC88C, HIP1, RAB43, CRAMP1, ATP2A3, MICALL2, ERN1, USP37, YIPF2, FKBP15, COX16, CABIN1, METTL16, TMEM175, PTGS2, FAM174B, API5, TAX1BP1, TRIP6, CYB5A, SLCO2A1, TXNRD2,
TPST1, SRPX2, DLST, TRNAU1AP, COPS8, STAM2, TMEM160, DBF4, SFTPD, PKNOX1, TMED4, ACP3, FCGBP, TMEM129, GTPBP6, YLPM1, RHBDD2, ZNF600, RETREG3, FAM174A, WDHD1, MCTP2, TMCC1, SNX30, HMGXB3,
TOMM40, KDM8, CHSY3, PSPH, ELAPOR1, TRIM36, JMJD8, ATF6B, ZNF418, RBM15B, STMN3, APOD, MAP3K5, WARS1, SNAPC4, ZGPAT, SNX19, MMUT, ADCK2, ZNF91, MTFR2, KCNN4, TMEM131L, IER5, FAM185A,
CRY1, ZNF525, SLC12A9, MRPL39, TRIB1, KHDRBS2, SLC25A21, IRX2, DUS4L, ATXN1, SLC6A14, CYP2S1, COL8A1, PLPBP, GNB4, SAMTOR, PCDHB13, LAMP3, AKTIP, TMEM127, AUTS2, ZBED5, SSH2, TMED3, AMBRA1,
TOM1, CEACAM5, TP53I11, ARFRP1, ZKSCAN8, PON2, PBRM1, FAN1, DISP2, SGPP2, PBXIP1, MCOLN3, OSBPL5, FKRP, DENND11, PNKD, ZBTB8A, FOXK2, UPK2, LPCAT1, HIPK3, SLIT1, NRK, MYH7, METTL4,
EPHA4, GGT5, PCDHA13, XPR1, ADGRF5, TOLLIP, ZNF462, TMEM39B, AAR2, PCDH19, TLE2, ZFYVE26, ZNF639, MAPK12, WDR25, HPGD, NCOR2, VDR, ACP2, TMUB1, IRX3, C2orf69, STX8, CADPS, SPTB,
GRAP, SPTA1, PRKRIP1, FNTB, FGFR2, CHPF, ABCC10, TMEM40, GBA2, MAGEB1, POLE2, SLF1, MACO1, MLF2, MUM1, HDAC3, MPRIP, VPS9D1, ZBTB5, MUC21, ANO9, EPHA5, TLR2, SMIM19, ARL8B,
SLC4A4, SGIP1, MYORG, SLC35B2, NPC2, EVPL, ABITRAM, GSE1, GIMAP1, PLEKHA5, CHD8, PLA2G4A, MTFR1, MYCL, ZSCAN21, DDHD1, GNPTG, GLIPR2, SUMF2, BFAR, RDH11, NEU1, LY96, PPDPF, CNOT12,
HSF2, VWDE, MRPL15, MDFIC, SALL2, TRAK2, TOMM6, EXOC7, GPCPD1, APBA1, PLXNB2, FAM13A, TTN, JDP2, RAI14, AP5B1, CERCAM, SSRP1, RAI1, SHISA2, ZNF611, GCLC, EPB41L4A, SLC35E1, SYDE2,
HSP90AB3P, SENP6, SDK1, CDC7, UCK1, TMEM168, STX16, HMG20B, FIGNL1, DNAJB2, MR1, MALSU1, MUC5B, MYDGF, LGR4, PCSK9, B3GNT2, CCNT2, TAF1A, NIPSNAP2, DNAJC30, SRPK2, NSUN2, FAM171A2, TRIM68,
CLIC6, COPS4, CENPW, PCP4L1, ATP9B, GALNT11, NAP1L5, STOM, ECT2, CCPG1, PPP1R1B, ENTPD5, CHLSN, COPS7A, RNF128, WEE1, CRLF1, FADS2, SLC25A13, ZNF791, SCUBE2, COPS6, CEBPD, TMEM238, GCC2,
PHLDB3, PLEKHM2, TSPAN6, NUDT14, AKAP9, SRP9, SUPT5H, EGR1, RPAIN, DERL2, DMAC2L, VMAC, XAGE1A, LYSMD3, MISO1, SLC2A13, BOK, PHYHD1, FASTK, GALC, FNTA, DEDD, LGALS8, ZDHHC9, GPATCH3,
ZBED4, MIA3, ALDH6A1, MT-ATP6, BARD1, CHCHD2, PPFIBP2, NAALADL2, CCDC92, GTF2I, AREL1, PSG3, RSBN1L, PCDHB5, CALR, SNX13, ZNF446, CTSC, DHRS7, IRF7, TSPAN13, RNF130, GALNT10, GPR108, TRPM2,
SRD5A3, IKZF3, GRHL1, TOR1B, PDIA6, SLC38A12, ZBTB4, PGAP2, SPTLC3, CPD, NPHP3, POLB, EPN1, IGFBP2, MPC2, SMARCB1, TRIP11, MICAL2, ZNF337, MTA1, TBL1XR1, ZNF776, ZNF445, PDE4A, PROSER3,
RAD1, FAM133B, HINT2, SPECC1L, HYCC1, CDHR2, DNAH12, PXDN, ZNF552, CCDC134, NKX2-1, PPM1K, ACBD3, MLLT3, GOSR2, PPP1R37, DEF8, BCKDK, ADCK1, TUBD1, GUSB, TMEM92, MTMR4, ERG28, PNKP,
SLC2A10, MANBA, APTX, TMEM260, DHRSX, GLMP, ESYT2, ANKRD36, ZFAT, LGMN, SLC15A2, PARD6A, INO80C, F9, ENTPD3, PRKCH, ATG9A, ITSN2, SLC34A2, EAPP, ZNF3, CCDC175, MFSD11, B4GALNT3, MYD88,
CCSER1, APMAP, KLHL22, DUSP6, SS18L1, BRF1, TOR2A, NAPSA, LUC7L2, HMGXB4, P4HB, ZDHHC21, SEMA3A, XYLT2, CYP3A4, CTSZ, VMP1, CD2BP2, DHCR24, CHD3, CLSTN3, ADAM28, CLTA, KANSL1, CD63,
PPP1R3G, SLC25A42, CUX1, MERTK, SOWAHB, SAMHD1, ZNF587, LANCL2, INPP5E, RASEF, SUSD2, MPV17L2, SMARCA4, SLFN11, SRCIN1, PAQR4, EFHD1, NIN, PAK6, MRPL43, RAB3C, TTC3, LRRC75A, SSBP1, UNC13A,
TTYH3, CALU, IFI6, TTC19, LRIG3, FRMPD1, RNF111, AP5M1, STEAP1, CCDC69, ZFPM2, DNAJC21, CADPS2, GATC, ACAD8, RAB7B, PDSS2, GRB14, RBM48, ZBED1, PON3, EP300, FBP2, TSSC4, ITFG1,
TSPAN3, MANEAL, CLPTM1L, NYNRIN, ZNF319, ZC3H14, EFR3B, IQCN, BAG6, GUCY1A1, PIAS3, TXNDC5, FAM177A1, POM121, IGSF9, DIPK1A, ZRSR2, LIFR, KIAA0319L, VTI1B, DCXR, CFAP45, CIC, MRPL20, TET3,
NT5DC2, IRF2BPL, DAGLB, CYP4X1, RP9, LIPH, MRPL52, FUCA1, HPN, GCDH, ING2, DAB1, ARG2, ZBTB2, SYNE2, CTSE, DNAH6, PRRC1, GCAT, CFH, CDC42EP3, WNT5B, LIG3, CAPN13, ZNF812P,
XRCC1, PRODH, FOXA1, SEL1L
